Organism: Homo sapiens
Source: Harmonizome dataset CCLE Cell Line Gene CNV Profiles
Set type: cell line
Association: gene-cell line associations by copy number variation of gene across cell lines
Measurement: copy number variation by microarray

High copy number (904):
BCAS1, MIR3121, ACBD6, DNAH11, WFDC8, WFDC10A, WFDC9, WFDC11, NEURL2, ZSWIM1, SPATA25, EPPIN, SPINT3, WFDC6, EPPIN-WFDC6, DNTTIP1, WFDC3, UBE2C, ZSWIM3, WFDC10B, WFDC13, PLTP, CTSA, PCIF1, ACOT8,
TNNC2, SNX21, WFDC2, ADM, LSP1, MIR4298, MYBPH, DUSP10, LINC00582, B3GALT2, ULK4, SYS1-DBNDD2, DBNDD2, TP53TG5, SYS1, PIGT, MIR4324, FLT3LG, SLC17A7, KASH5, PTH2, PIH1D1, GFY, ALDH16A1, SNORD35A,
SNORD33, SNORD34, RPL13A, MIR150, SNORD32A, SNORD35B, RPS11, MATN4, RBPJL, SDC4, SPINT4, RGS18, SLC35H1, ELMO2, CDH22, MKRN7P, OCSTAMP, ZNF663P, ZNF334, SLC13A3, SLC2A10, TP53RK, MMP9, CD40, R3HDML,
MROH9, PRRX1, MCF2L-AS1, PROZ, F10, F7, GPC6-AS2, GPC5-AS1, PFDN5, MYG1, ESPL1, SLC61A1, CD37, DKKL1, TEAD2, SLC6A16, SLC12A5, JPH2, GJA5, OSER1, OSER1-DT, SLPI, MAFB, SPTA1, OR10Z1,
OR6P1, OR6K3, OR10X1, OR6Y1, MNDA, OR6K2, OR6N1, OR6N2, OR6K6, ZNF335, STK4-DT, TOMM34, HNF4A, MIR3646, YWHAB, PABPC1L, ADA, TTPAL, PKIG, RIMS4, SERINC3, KCNK15, CCN5, FITM2, GDAP1L1,
PCID2, LPIN3, EMILIN3, PLCG1, MIR3616, TRG-AS1, CD1E, CD1B, OR10K1, OR10R2, OR10T2, OR10K2, SP7, AAAS, ITGB7, RARG, FCGRT, RCN3, NCOA5, OR10J3, PYHIN1, AIM2, FCRL6, DUSP23, CFAP45,
FCER1A, OR10J1, CRP, VSIG8, APCS, CADM3-AS1, ACKR1, CADM3, IFI16, SNHG28, SLAMF8, OR10J5, WFDC5, KCNS1, STK4, WFDC12, PI3, SEMG2, TAGLN2, IGSF9, SEMG1, SLAMF9, PEX19, DCAF8, PEA15,
NHLH1, CASQ1, LINC01133, PIGM, KCNJ10, KCNJ9, IGSF8, ATP1A2, ACP6, BCL9, LINC00624, LINC01260, SLC46A3, MTUS2-AS1, SLC7A1, PRR13, AMHR2, PCBP2, SP1, SBF2, CD1A, CD1C, CD1D, CHD6, MEDAG,
TEX26-AS1, LINC00398, TOP1, LINC00426, GPR37L1, HRK, RNFT2, MIR4254, ELF3, SUMO1P3, VANGL2, COPA, NCSTN, UBL3, RPL21, SNORA27, SNORD102, RASL11A, MTIF3, GTF3A, NOCT, POMP, GSX1, POLR1D, LNX2,
MIR18A, MIR17, MIR20A, MIR19B1, MIR17HG, MIR92A1, MIR19A, LINC00379, SPRING1, MTUS2, PTPN7, ARL8A, HDAC1, LCK, KPNA6, TMEM39B, ADGRB2, KHDRBS1, GPC5, LINC00544, LINC00297, KATNAL1, HMGB1, USPL1, L3MBTL1,
SGK2, IFT52, SRSF6, GTSF1L, MYBL2, HSPH1, RNPEP, MIR3156-3, TXLNA, MTMR9LP, TMEM234, DCDC2B, IQCC, CCDC28B, EIF3I, FAM167B, ALOX5AP, USP12, PTPRVP, ELF2, PAN3-AS1, PAN3, FLT1, URAD, PTP4A2,
TOX2, MLLT10, ZHX3, GATA6, CTAGE1, MIR4756, FLT3, SUMO1P1, CDX2, PDX1, SPOCD1, ATP5F1EP2, WASHC5, LTBP1, NATD1, TMEM11, USP22, ARHGEF19, CPLANE2, SPATA21, CCDC144NL, PFDN4, FRMD4A, FOXD4L5, CYP24A1,
LGR6, DOK5, ITLN1, TEX26, ZDHHC14, LOC100131496, LY75, LY75-CD302, MAP2K3, CENPP, ZNF217, SNORD12, SNORD12B, ZFAS1, SNORD12C, DDX27, ZNFX1, DHRS7B, STAU1, NECAP2, SZRD1, B3GLCT, KCNJ12, KCNJ18, UBE2V1,
PEDS1, PEDS1-UBE2V1, KDM5D, BCORP1, TXLNGY, TTTY14, FBXO42, TRIM36, CSE1L, EPHA2, TRERNA1, CROCCP3, TRIM43, CFHR5, SPATA2, RNF114, SPEN-AS1, FOXD4L3, LINC00494, ATP1A4, ZNG1E, EYA2, EFHD2, CELA2A, CELA2B,
CASP9, CTRC, PTGIS, UQCRHL, ADNP, DPM1, KCNG1, MOCS3, AGAP7P, BCAS4, TSHZ2, SLC9A8, SLC25A34, TMEM82, FBLIM1, AGMAT, DNAJC16, CFHR2, SPEN, SRARP, ZBTB17, KCNB1, ZMYND8, NCOA3, MIR645,
SHLD2P3, ARNT, KCNMA1, USP9Y, LINC00856, DDX3Y, CEBPB, CEBPE, C14orf119, UTY, RIPOR3, SERTAD4-AS1, SERTAD4, SYT14, DDI2, PREX1, LINC02693, HSPB7, CLCNKB, FAM131C, CLCNKA, SNAI1, PARD6B, RABL2A, TSNAX-DISC1,
B4GALT5, RPS24, POLR3A, DLG5-AS1, DLG5, TNP1, IGFBP2, RPL37A, IGFBP5, MIS18BP1, SNORD127, MIR622, FKBP3, PRPF39, TMSB4Y, MCF2L, FANCM, MIR208B, NLGN4Y-AS1, NLGN4Y, C14orf93, PRMT5, AJUBA, MIR4707, RBM23,
HAUS4, CDH24, SLC7A8, REM2, PSMB11, PSMB5, ACIN1, PTPN1, TTTY15, LINC01270, SLC7A7, LRP10, OXA1L, MMP14, MRPL52, LPGAT1, KCNH1, RD3, LINC00467, TRAF5, SLC30A1, RCOR3, NEK2, RPS4Y2, NGDN,
EIF1AY, TTTY10, ARFGEF2, SULF2, ATP9A, LOC729950, SALL4, TOGARAM1, NFATC2, MIR3194, MIR208A, RBMY2EP, NSL1, TATDN3, FLVCR1-DT, FLVCR1, ANGEL2, VASH2, TTTY5, RBMY2FP, G0S2, HSD11B1, UTP25, MIR4260, BCL2L2,
PPP1R3E, BCL2L2-PABPN1, PABPN1, SLC22A17, CMTM5, IL25, EFS, MYH6, INTS7, TTTY13, LINC00410, RPL10L, BATF3, NENF, SNORA16B, GARIN4, SMYD2, MIR3122, PACC1, RPS6KC1, SIPA1L3, TTC29, MIR548T, PROX1, LINC00538,
DCDC2, MYH7, ZFP64, ATF3, HOMEZ, C1orf74, TRAF3IP3, IRF6, FHAD1, CAMK1G, LAMB3, FERMT2, GNPNAT1, ERO1A, PSMC6, STYX, DTL, HHAT, DMBT1, HRH4, PPP2R5A, TSPY8, TSPY1, CENPF, FAM197Y5,
FAM197Y2, TSPY3, TSPY4, MIR205HG, MIR205, GYG2P1, PTGER2, DDHD1, IMPACT, ANKRD36B, CHMP2A, TRIM28, UBE2M, PARD3B, PRKY, MIR548Y, MIR4323, LOC100505622, POU2F2, ZNF521, PTGDR, NID2, TXNDC16, CENPBD2P, TTTY20,
GPR137C, PLXNA2, FRMD6-AS1, PTPN14, VN1R1, ZNF17, ZNF749, MIR320C2, CABYR, FAM74A3, SPATA31A3, AMELY, KCTD3, MIR128-2, TBL1Y, ZNF548, ZNF304, TRAPPC2B, ZNF543, ZNF547, RTRAF, MZF1, LOC100131691, DYRK3, MAPKAPK2,
IL10, IL20, IL19, ABHD12B, PYGL, TMX1, LINC00640, LYPLAL1-AS1, TGFB2-AS1, CD55, ZNF417, IL24, CR2, GPATCH2, MIR29B2, LOC148696, MIR29C, ZNF586, TTTY16, ZNF416, ZIK1, ZNF530, ZNF134, SPATA45, ZNF460,
ZNF550, ZNF773, TTTY12, ZNF154, ZNF551, ZNF671, ZNF776, PEG3, PEG3-AS1, MIMT1, RBMY1A3P, CR1L, CD34, STAC, TGFB2, TTTY11, CR1, TTTY18, RBMY3AP, TTTY19, OSBPL1A, LINC00648, MIR4741, RASSF5, ZNF419,
YOD1, PFKFB2, C4BPA, C4BPB, ZNF772, FCMR, FCAMR, PIGR, C1orf116, RRP15, CD46, LINC00210, FKBP1AP1, ZNF587B, ZNF587, FRMD6-AS2, ZNF814, FRMD6, ROCK1, ZNF211, DMAC2L, CDKL1, MAP4K5, ZSCAN4, ATL1,
SAV1, ZIM2, AURKC, ZNF805, PCDH11Y, PLEKHM2, CABLES1, FBXW8, ZNF552, ZSCAN1, NIN, RBBP8, ZNF135, ZNF544, DUXA, ZIM3, GNB1, ZNF8, LOC100128398, ZNF418, TRIM9, C6, EIF2D, ZNF264, L2HGDH,
ZNF549, TRIM6-TRIM34, TRIM6, GPC6, MDGA2, USP29, GOLGA8T, POLE2, DISP1, NBPF11, ZNF329, ZSCAN22, LRR1, RPS29, IKBKE, CASC15, LINC01588, LINC01599, ZNF274, VCPKMT, SOS2, ARF6, ZNF256, C19orf18, ZNF606,
CTSE, TGIF2LY, MIR4754, ZNF497, A1BG-AS1, A1BG, ZNF837, AVPR1B, MIR4742, CNIH3, RUMY1, ARPP21, USH2A, GBE1, RIOK3, SLC35D4, ZSCAN18, DNAAF2, MGAT2, RPL36AL, TLR5, UBE2T, CCDC185, SLC45A3, SUSD4,
NRCAM, FBXO28, LEMD1-AS1, SLC60A1, MIR135B, CDK18, LEMD1, LOC284578, BTG2-DT, BTG2, TP53BP2, SRGAP2, CHIT1, CHI3L1, ELK4, KLHDC1, LOC284581, SLC26A9, CAPN8, WDR26, CNIH4, PM20D1, RAB29, SLC41A1, ZNF717,
NUCKS1, RPS10P7, MIR320B2, CYB5R1, KDM5B, PCAT6, ADIPOR1, DEGS1, KCNK2, LRRN2, NEMF, KLHDC2, LBR, SOX13, ZBED6, NRG1, FMOD, H3-3A, OPTC, PRELP, TTC39C, LAX1, ROBO1, REN, ETNK2,
LINC00260, SNORA77, ADORA1, MYOG, MINPP1, PPFIA4, CAPN2, NVL, RMC1, CSRP1, ATP2B4, NPC1, ANKRD29, SRY, XGY2, TMEM81, LOC148709, MGAT4EP, RABIF, ZFY, PPP1R12B, RPS4Y1, LINC00278, FAM86DP, QRFPR,
LAMA3, LINC00628, NUAK2, DSTYK, LIN52, ACBD3, LINC00303, SNRPE, SDE2, LEFTY2, ZC3H11A, TMEM63A, KLHDC8A, KISS1, GOLT1A, CNTN2, TMCC2, NFASC, MIR1231, ZNF281, MIXL1, CCNQP1, LINC00862, MIR5191, TMEM183A,
NR5A2, SLC10A4, DDX59, KIF14, PHLDA3, ESRRG, RBBP5, KLHL12, PAPSS2, ROBO2, TIMM17A, ZAR1, TNR, RFPL4B, PSEN2, MDM4, PIK3C2B, PPP1R15B, LMOD1, SRP9, PYCR2, LEFTY1, PTPRG, ARGLU1-DT, NOX4,
LINC00443, ARGLU1, EFNB2, TNNT2, LAD1, TNNI1, PIGV, ZDHHC18, STUM, NAV1, LIN9, TBC1D3H, SFN, EGLN3, TMEM9, IGFN1, PARP1, RAP2A, DPP10, COQ8A, SHISA4, IPO9, CDC42BPA, EBLN2, PSMD13,
ARID1A, SLAIN2, LINC00460, FOLH1B, LINC00343, TRIM77, DAOA, DAOA-AS1, SLC9A1, GPN2, GPATCH3, CACNA1S, ASCL5, GAS6-DT, ITPKB, NCK2, GAS6, PTPRT, GABRG1, RPA2, RHEX, CACUL1, PTPRC, ATP6V1G3, MARCKSL1,
FAM229A, TSSK3, BSDC1, LINC00870

Low copy number (570):
DOLPP1, ROCK1P1, RIMBP2, MPRIP, DCX, CRYL1, TBC1D1, IARS1, CAMKK2, CRIM1, TCTN2, CYP4F11, ANAPC5, PHLPP1, SNRNP35, MORN3, RILPL1, MIR3908, DDX55, TMED2, RILPL2, KMT5A, CDK2AP1, MTRFR, CLASP2,
TIMM22, LRCH2, P2RX4, MIR5685, ELOVL5, RPS16P5, NRG2, MLXIP, BCL7A, DIABLO, B3GNT4, VPS33A, IL31, MIR4304, ARL6IP4, OGFOD2, ABCB9, VPS37B, HIP1R, PITPNM2, LOC100507091, HCAR3, HCAR1, DENR, CCDC62,
CLIP1-AS1, HCAR2, CLIP1, SETD1B, LINC01089, PSMD9, HPD, RHOF, TMEM120B, ORAI1, OTUB1, MPHOSPH9, EIF2B1, FZD10-AS1, FZD10, KNTC1, ATP6V0A2, LRRC1, PTPRF, MIR3183, PIWIL1, KLHL31, LINC00943, RNF34, LRRC43,
RSRC2, ZCCHC8, MIR3612, LOC100128554, CFAP251, SBNO1, GTF2H3, DEGS2, EVL, LOC100190940, ARHGAP26, GALM, P2RX7, LINC00939, LOC440117, LINC00944, UBC, DHX37, MIR5188, AACS, PKNOX2, SLC15A4, CUL3, KDM2B, AGBL1-AS1,
LINC00507, CCDC92, LINC00052, NTRK3-AS1, MRPL46, MRPS11, DET1, LOC100505776, MS4A4A, SRP19, PDE8A, DYNC1H1, USP17L20, USP17L22, USP17L28, USP17L19, USP17L25, USP17L24, USP17L17, USP17L15, USP17L13, USP17L21, USP17L5, USP17L12, USP17L11,
USP17L29, USP17L10, USP17L26, USP17L27, USP17L18, USP17L9P, USP17L6P, USP17L30, MIR4499, KLHL25, MIR1276, MIR548I2, ZNF664, MICU2, RFLNA, ZDHHC20, SAP18, SKA3, MRPL57, MICAL2, TINAG, REEP5, ABLIM3, FAM124B, LOC650293,
HMX1, RFC1, RPL9, WDR19, FAM114A1, TLR10, MIR574, TLR6, KLHL5, KLF3, KLF3-AS1, UNC93A, DRD5, MIR3138, DNAH10, PTTG2, MIR4801, KLB, BIN1, CCHCR1, MLIP-IT1, LINC02393, HTRA3, TRMT44, TLR1,
KCNH5, VAPA, NAPG, PGM2, MIR4460, WDR1, LRRC30, RELL1, MINAR2, MIR4633, ISOC1, LINC00424, ACOX3, SLC22A4, MIR3936, IL13, PDLIM4, P4HA2, IL3, MIR3936HG, SCARB1, DUBR, ARAP2, NDUFV2, RALBP1,
TWSG1, UBE2E2, SGMS1, IL5, RAD50, RAB12, TXNDC2, PPP4R1, LOC100192426, LINC01097, LINC01096, NKX3-2, MIR5091, ADAM30, LINC00668, NBPF7P, REG4, PRR5, NOTCH2, ST6GAL1, TRAPPC9, SLC27A6, LINC00526, FOXN3-AS1, C1QTNF7,
DLGAP1-AS1, CSF2, ACSL6, CPEB2, AIG1, LYRM7, HINT1, GPR78, GRAMD2B, SLIT2-IT1, IRF1, THAP4, ATG4B, MIR218-1, C5orf63, PRRC1, MTCL1, MIR572, MYL12B, HS3ST1, BOD1L1, FGF9, DLGAP1-AS3, ARHGAP28, ADAMTS19,
NWD2, CLRN2, AKAIN1, MED28, NTRK3, LAP3, LINC01085, CD38, ZBED11, CC2D2A, MIR3976, FUT2BP, TMEM200C, EMBP1, NCOR2, TGIF1, ZBTB14, CPEB2-DT, MYL12A, SNCAIP-AS3, SNCAIP, FGFBP1, TAPT1, FGFBP2, TAPT1-AS1,
PHAX, SPMIP10, MIR4317, DCAF16, ANKRD12, CPZ, ALDH7A1, LOC727896, LPIN2, MC2R, ZNF519, MC5R, PACRGL, LOC100505841, LOX, SRFBP1, APCDD1, SLC22A5, CTXN3, MARCHF3, BET1L, LINC00667, CIMAP1A, RIC8A, SIRT3,
RAPGEF6, RNU6-52P, SMIM20, DLGAP1-AS5, QDPR, FBN2, MYOM1, BST1, FBXL5, EPB41L3, FNIP1, AFAP1, CEP120, SNX2, MIR4275, NCAPG, CARINH, MIMS1, ZNF474, FTMT, FAM170A, ZNF518B, DTYMK, PGCKA1, ING5,
FAM184B, LOC100505912, SLC12A2-DT, SLC12A2, SOD3, MIR573, ANAPC4, SLC34A2, SEPSECS, RBPJ, LATS2, TMEM156, RAB31, HSP90AB2P, PRDM6, GLT1D1, PIEZO2, CDC42SE2, PPIC, SH3TC1, RNMT, EMILIN2, RAB28, PI4K2B, SEPSECS-DT,
SEL1L3, ZCCHC4, RNU6-78P, CHSY3, N4BP2L1, ZAR1L, DHX15, CSNK1G3, MED26, STARD13-AS, CCKAR, MICOS10P1, N4BP2L2-IT2, MEGF10, LMNB1, CCNA1, ADGRA3, SERTM1, RFXAP, EXOSC8, ALG5, LAMA1, TBC1D19, ZNF664-RFLNA, STIM2,
MAB21L1, FUT2, DTWD2, RFC3, AKAP13, GBA3, LINC00423, PRR16, KCNIP4-IT1, HSD17B4, TMEM108, SNX24, N4BP2L2, LINC00442, GCLC, CCDC169, LGI2, BRD9, BRI3BP, IL17D, KL, EEF1AKMT1, PCDH7, DEFB131A, CLNK,
POSTN, SOHLH2, SPART-AS1, TUBA3C, SPART, CSNK1A1L, SUPT20H, RXFP2, LINC00547, PPARGC1A, ZNF608, XPO4, UFM1, NHLRC3, MIR4305, LINC00332, LINC00548, CCDC149, CCDC169-SOHLH2, LINC00366, MIR320D1, KBTBD7, KBTBD6, RNU6-76P, PROSER1,
STOML3, LCORL, PDS5B, MIR621, MRPS31, OR7E37P, NAA16, SUGT1P3, SMAD9, MTRF1, WBP4, MIR3976HG, LDB2, PROM1, MIR5006, SLIT2, ELF1, CPNE4, KCTD4, COG6, NUFIP1, SMIM2-IT1, BRCA2, VWA8-AS1, AKAP11,
LINC00330, TSC22D1-AS1, GTF2F2, HNRNPA1L2, SUGT1, SLC25A15, DMXL1, FAM216B, FOXO1, ABLIM2, GPALPP1, NRAD1, TPT1, SNORA31, SLC25A30, COG3, TNFSF11, IFT88, FANK1, LRIG2, DTHD1, TPT1-AS1, UTP14C, ALG11, MRPS31P5,
SERP2, NEK3, TSC22D1, NEK5, CCDC70, MIR759, CNMD, PCDH8, LINC00571, RGCC, DHRS12, MIR4703, DLEU7-AS1, RNASEH2B-AS1, THSD1, LINC00457, CALHM1, VPS36, LACC1, CKAP2, DNAJC15, AGBL1, CCDC122, DCLK1, WDFY2,
RNASEH2B, OLFM4, CEP15, FEZF2, SIAH3, VWA8, CBY2, TRPC4, CTAGE10P, MIR3613, ATP7B, KCNRG, TRIM13, MIR16-1, FAM124A, SERPINE3, MIR5693, TPTE2P5, SPRYD7, MLNR, SUCLA2, PTPRG-AS1, ZC3H13, CPB2-AS1, CPB2,
LINC00563, RUBCNL, NUDT15, MED4-AS1, MED4, ERICH6B, LINC00598, PTPRM, EBPL, ARL11, MIR15A, DLEU7, INTS6, PHF11, CDADC1, FRY, SETDB2, LINC01387, ZNF595, TMEM272, KPNA3, ST13P4, ITM2B, DLEU2, MIR1297,
DLEU1, LCP1, ACOD1, SPRY2, NDFIP2-AS1, LHFPL6, NUDT5, MYCBP2-AS1, ABR, POU4F1, RBM26, RBM26-AS1, TNFAIP8, FBXL3, BTF3P11, LINC00433, RNU6-66P, SLITRK5, MIR4500, ZNF718

Set: ECC12
A immortal human stomach-derived cell line cell that has the characteristics: Small cell gastrointestinal carcinoma showing creatine kinase-BB and aromatic L-amino-acid decarboxy. Cell growth is slow. (Cell Line Ontology, CLO_0050807)
